Organism: Xenopus laevis
Source: Gene Ontology annotations
Aspect: biological process
Evidence codes: IEA electronic annotation

Genes annotated directly: acts upstream of or within, IEA (4):
- ercc1.L (excision repair cross-complementation group 1 L homeolog)
- mcrs1.L (microspherule protein 1 L homeolog)
- mcrs1.S (microspherule protein 1 S homeolog)
- slx1a.L (SLX1 homolog A, structure-specific endonuclease subunit L homeolog)

Further genes annotated to more specific terms (3):
- atm.L (ATM serine/threonine kinase L homeolog)
- ercc4.L (excision repair cross-complementation group 4 L homeolog)
- slx4.L (SLX4 structure-specific endonuclease subunit L homeolog)

GO term: regulation of telomere maintenance
Any process that modulates the frequency, rate or extent of a process that affects and monitors the activity of telomeric proteins and the length of telomeric DNA.
Identifier: GO:0032204
Parent terms: is a regulation of chromosome organization; is a regulation of DNA metabolic process
Regulates: regulates telomere maintenance
Child terms with annotated genes: negative regulation of telomere maintenance (1); positive regulation of telomere maintenance (2); regulation of telomere maintenance via telomere lengthening (1)
